Relations of Homo sapiens NUTM2A in curated interaction databases, through Pathway Commons

NUTM2A interacts with APEX1 (BioGRID) [PMID 28986522]; DDX39A (BioGRID) [PMID 32393512]; HDLBP (BioGRID) [PMID 36244648]; HNRNPH1 (BioGRID) [PMID 26760575]; RAF1 (BioGRID) [PMID 36244648].